microRNA set: mir-337
Organism: Rattus norvegicus
Source: miEAA, miRBase Family precursor

microRNAs (1):
- rno-mir-337
